Organism: Homo sapiens
Source: Harmonizome dataset PFOCR Pathway Figure Associations 2024
Set type: pathway
Association: protein-pathway associations extracted from figures in published literature
Measurement: association by literature curation

Genes (14):
- APOE (apolipoprotein E)
- APP (amyloid beta precursor protein)
- ATF6 (activating transcription factor 6)
- BAD (BCL2 associated agonist of cell death)
- BID (BH3 interacting domain death agonist)
- CASP3 (caspase 3)
- CASP7 (caspase 7)
- FADD (Fas associated via death domain)
- GSK3B (glycogen synthase kinase 3 beta)
- IDE (insulin degrading enzyme)
- LPL (lipoprotein lipase)
- NCSTN (nicastrin)
- SNCA (synuclein alpha)
- TNF (tumor necrosis factor)

Gene set: PMC3245020__F3
Disease/drug mapping is the process to map all known disease genes (pink) and all known drug targets (light blue) against all KEGG pathway maps (Pathway Figure Optical Character Recognition, )
Study: PMC3245020
Link: https://pfocr.wikipathways.org/figures/PMC3245020__F3.html
